Gene set: otolith morphogenesis
Species: Danio rerio
Database: FishEnrichr library Phenotype GeneRIF Predicted zscore
Set type: genes predicted for the term from their co-expression with genes already linked to it

Genes (77):
- ahi1 (Abelson helper integration site 1)
- akap12b (A-kinase anchoring protein 12b)
- alcamb (activated leukocyte cell adhesion molecule b)
- aldh1a2 (aldehyde dehydrogenase 1 family, member A2)
- aspm (assembly factor for spindle microtubules)
- cc2d2a (coiled-coil and C2 domain containing 2A)
- cdc14aa (cell division cycle 14Aa)
- cdkl1 (cyclin dependent kinase like 1 (CDC2 related kinase))
- cdx1a (caudal type homeobox 1a)
- cdx4 (caudal type homeobox 4)
- cemip2 (cell migration inducing hyaluronidase 2)
- cep72 (centrosomal protein 72)
- cers2b (ceramide synthase 2b)
- cetn4 (centrin 4)
- cfap53 (cilia and flagella associated protein 53)
- crabp2b (cellular retinoic acid binding protein 2, b)
- ctnna1 (catenin alpha 1)
- cyp2aa9 (cytochrome P450, family 2, subfamily AA, polypeptide 9)
- dlx3b (distal-less homeobox 3b)
- dmrt1 (doublesex and mab-3 related transcription factor 1)
- dnaaf4 (dynein axonemal assembly factor 4)
- drc4 (dynein regulatory complex subunit 4)
- dzip1l (DAZ interacting zinc finger protein 1 like)
- efnb2b (ephrin B2b)
- elavl2 (ELAV like RNA binding protein 2)
- erbb2 (erb-b2 receptor tyrosine kinase 2)
- fgfr1a (fibroblast growth factor receptor 1a)
- foxj1a (forkhead box J1a)
- frem1b (Fras1 related extracellular matrix 1b)
- gfpt1 (glutamine--fructose-6-phosphate transaminase 1)
- gli1 (GLI family zinc finger 1)
- gli2b (GLI family zinc finger 2b)
- greb1 (growth regulating estrogen receptor binding 1)
- grhl1 (grainyhead like transcription factor 1)
- gsdf (gonadal somatic cell derived factor)
- has2 (hyaluronan synthase 2)
- hoxb1a (homeobox B1a)
- ift56 (intraflagellar transport 56)
- ift88 (intraflagellar transport 88 homolog)
- igf2bp1 (insulin like growth factor 2 mRNA binding protein 1)
- ism1 (isthmin 1)
- itga6b (integrin subunit alpha 6b)
- jupa (junction plakoglobin a)
- kif11 (kinesin family member 11)
- kif17 (kinesin family member 17)
- kif7 (kinesin family member 7)
- krt8 (keratin 8)
- lama1 (laminin subunit alpha 1)
- lamb1a (laminin subunit beta 1a)
- lft1 (lefty1)
- myf5 (myogenic factor 5)
- ncln (nicalin)
- nucleolin (nucleolin multifunctional protein)
- nusap1 (nucleolar and spindle associated protein 1)
- oc90 (otoconin 90)
- odad3 (outer dynein arm docking complex subunit 3)
- pax3b (paired box 3b)
- piwil1 (piwi-like RNA-mediated gene silencing 1)
- pkd2 (polycystic kidney disease 2)
- prickle1a (prickle homolog 1a)
- racgap1 (Rac GTPase activating protein 1)
- ruvbl2 (RuvB-like AAA ATPase 2)
- slc2a10 (solute carrier family 2 member 10)
- snai1b (snail family zinc finger 1b)
- spint1a (serine peptidase inhibitor, Kunitz type 1 a)
- st14a (ST14 transmembrane serine protease matriptase a)
- stk36 (serine/threonine kinase 36 (fused homolog, Drosophila))
- sycp1 (synaptonemal complex protein 1)
- tbx16l (T-box transcription factor 16, like)
- tfap2c (transcription factor AP-2 gamma (activating enhancer binding protein 2 gamma))
- tmem67 (transmembrane protein 67)
- tp63 (tumor protein p63)
- ttll3 (tubulin tyrosine ligase-like family, member 3)
- vangl2 (VANGL planar cell polarity protein 2)
- wnt3a (wingless-type MMTV integration site family, member 3A)
- wnt5b (wingless-type MMTV integration site family, member 5b)
- znfl1 (zinc finger-like gene 1)
